Gene list: PROTEIN FOLDING AND STRESS RESPONSE REGULATION
Species: Homo sapiens
Database: Enrichr library CM4AI U2OS Protein Localization Assemblies
Set type: subunits of a protein complex or assembly
Resource: https://cm4ai.org/

Genes (15):
- BAG3 (BAG cochaperone 3)
- CCDC117 (coiled-coil domain containing 117)
- DNAJB4 (DnaJ heat shock protein family (Hsp40) member B4)
- DNAJC7 (DnaJ heat shock protein family (Hsp40) member C7)
- EDRF1 (erythroid differentiation regulatory factor 1)
- HSPA4 (heat shock protein family A (Hsp70) member 4)
- HSPBP1 (HSPA (Hsp70) binding protein 1)
- HSPH1 (heat shock protein family H (Hsp110) member 1)
- MAP3K7 (mitogen-activated protein kinase kinase kinase 7)
- PLCB2 (phospholipase C beta 2)
- SMAD4 (SMAD family member 4)
- SNUPN (snurportin 1)
- SPAG1 (sperm associated antigen 1)
- STIP1 (stress induced phosphoprotein 1)
- UBAP2 (ubiquitin associated protein 2)
